Organism: Gallus gallus
Source: Gene Ontology annotations
Aspect: biological process
Evidence codes: IBA biological aspect of ancestor

Genes annotated directly (1):
- PQLC2 (PQ loop repeat containing 2): involved in, IBA

GO term: basic amino acid transmembrane export from vacuole
The directed movement of basic amino acids out of the vacuole, across the vacuolar membrane.
Identifier: GO:0034488
Parent terms: is a amino acid transmembrane export from vacuole; is a vacuolar amino acid transmembrane transport; is a basic amino acid transmembrane transport
